structural constituent of ribosome (GO:0003735)
Homo sapiens, miEAA, GO Annotations indirect mature

microRNAs (1429):
hsa-let-7a-2-3p, hsa-let-7a-3p, hsa-let-7a-5p, hsa-let-7b-3p, hsa-let-7b-5p, hsa-let-7c-3p, hsa-let-7c-5p, hsa-let-7d-5p, hsa-let-7e-5p, hsa-let-7f-1-3p, hsa-let-7f-2-3p, hsa-let-7f-5p, hsa-let-7g-3p, hsa-let-7g-5p, hsa-let-7i-5p, hsa-miR-1-3p, hsa-miR-100-3p, hsa-miR-100-5p, hsa-miR-101-3p, hsa-miR-103a-2-5p, hsa-miR-103a-3p, hsa-miR-103b, hsa-miR-106a-3p, hsa-miR-106a-5p, hsa-miR-106b-3p,
hsa-miR-106b-5p, hsa-miR-107, hsa-miR-10a-3p, hsa-miR-10a-5p, hsa-miR-10b-3p, hsa-miR-10b-5p, hsa-miR-1178-3p, hsa-miR-1178-5p, hsa-miR-1180-3p, hsa-miR-1180-5p, hsa-miR-1185-1-3p, hsa-miR-1185-2-3p, hsa-miR-1193, hsa-miR-1200, hsa-miR-1206, hsa-miR-1207-5p, hsa-miR-122-3p, hsa-miR-122-5p, hsa-miR-1224-3p, hsa-miR-1224-5p, hsa-miR-1225-3p, hsa-miR-1225-5p, hsa-miR-1226-3p, hsa-miR-1227-3p, hsa-miR-1227-5p,
hsa-miR-1228-3p, hsa-miR-1229-3p, hsa-miR-122b-5p, hsa-miR-1233-3p, hsa-miR-1233-5p, hsa-miR-1234-3p, hsa-miR-1237-3p, hsa-miR-1237-5p, hsa-miR-1238-5p, hsa-miR-124-3p, hsa-miR-124-5p, hsa-miR-1243, hsa-miR-1245b-3p, hsa-miR-1245b-5p, hsa-miR-1247-3p, hsa-miR-1247-5p, hsa-miR-1248, hsa-miR-1250-5p, hsa-miR-1252-3p, hsa-miR-1255a, hsa-miR-1255b-5p, hsa-miR-1256, hsa-miR-1257, hsa-miR-125a-3p, hsa-miR-125a-5p,
hsa-miR-125b-2-3p, hsa-miR-125b-5p, hsa-miR-1260a, hsa-miR-1260b, hsa-miR-1262, hsa-miR-1266-5p, hsa-miR-1268a, hsa-miR-1268b, hsa-miR-127-5p, hsa-miR-1270, hsa-miR-1271-5p, hsa-miR-1272, hsa-miR-1273h-3p, hsa-miR-1273h-5p, hsa-miR-1276, hsa-miR-1277-5p, hsa-miR-1278, hsa-miR-128-3p, hsa-miR-1283, hsa-miR-1285-3p, hsa-miR-1285-5p, hsa-miR-129-5p, hsa-miR-1294, hsa-miR-1295a, hsa-miR-1295b-3p,
hsa-miR-1296-5p, hsa-miR-1297, hsa-miR-1301-3p, hsa-miR-1301-5p, hsa-miR-1303, hsa-miR-1304-3p, hsa-miR-1306-5p, hsa-miR-1307-3p, hsa-miR-130a-3p, hsa-miR-130a-5p, hsa-miR-130b-3p, hsa-miR-130b-5p, hsa-miR-132-3p, hsa-miR-1324, hsa-miR-134-3p, hsa-miR-1343-3p, hsa-miR-135b-3p, hsa-miR-136-5p, hsa-miR-137-3p, hsa-miR-138-2-3p, hsa-miR-139-3p, hsa-miR-139-5p, hsa-miR-140-3p, hsa-miR-141-3p, hsa-miR-141-5p,
hsa-miR-142-3p, hsa-miR-143-3p, hsa-miR-143-5p, hsa-miR-144-3p, hsa-miR-145-3p, hsa-miR-1468-3p, hsa-miR-1468-5p, hsa-miR-146a-5p, hsa-miR-146b-5p, hsa-miR-147a, hsa-miR-148a-3p, hsa-miR-148a-5p, hsa-miR-148b-3p, hsa-miR-149-3p, hsa-miR-149-5p, hsa-miR-150-3p, hsa-miR-150-5p, hsa-miR-151a-3p, hsa-miR-153-3p, hsa-miR-153-5p, hsa-miR-154-5p, hsa-miR-155-5p, hsa-miR-15a-3p, hsa-miR-15a-5p, hsa-miR-15b-3p,
hsa-miR-15b-5p, hsa-miR-16-2-3p, hsa-miR-16-5p, hsa-miR-17-3p, hsa-miR-17-5p, hsa-miR-181a-5p, hsa-miR-181b-2-3p, hsa-miR-181b-3p, hsa-miR-181b-5p, hsa-miR-181c-5p, hsa-miR-181d-5p, hsa-miR-182-3p, hsa-miR-182-5p, hsa-miR-1827, hsa-miR-183-5p, hsa-miR-185-5p, hsa-miR-186-3p, hsa-miR-186-5p, hsa-miR-188-3p, hsa-miR-188-5p, hsa-miR-18a-3p, hsa-miR-18a-5p, hsa-miR-18b-5p, hsa-miR-1908-3p, hsa-miR-1908-5p,
hsa-miR-190a-3p, hsa-miR-191-3p, hsa-miR-191-5p, hsa-miR-1910-3p, hsa-miR-1910-5p, hsa-miR-1913, hsa-miR-1914-3p, hsa-miR-1914-5p, hsa-miR-1915-3p, hsa-miR-1915-5p, hsa-miR-192-5p, hsa-miR-193a-3p, hsa-miR-193a-5p, hsa-miR-193b-3p, hsa-miR-193b-5p, hsa-miR-195-3p, hsa-miR-195-5p, hsa-miR-196a-3p, hsa-miR-196a-5p, hsa-miR-196b-3p, hsa-miR-196b-5p, hsa-miR-197-3p, hsa-miR-1972, hsa-miR-1976, hsa-miR-198,
hsa-miR-19a-3p, hsa-miR-19a-5p, hsa-miR-19b-1-5p, hsa-miR-19b-2-5p, hsa-miR-19b-3p, hsa-miR-200a-3p, hsa-miR-202-3p, hsa-miR-203b-3p, hsa-miR-204-5p, hsa-miR-205-3p, hsa-miR-205-5p, hsa-miR-2052, hsa-miR-208a-3p, hsa-miR-208a-5p, hsa-miR-208b-3p, hsa-miR-208b-5p, hsa-miR-20a-3p, hsa-miR-20a-5p, hsa-miR-20b-3p, hsa-miR-20b-5p, hsa-miR-21-5p, hsa-miR-210-3p, hsa-miR-210-5p, hsa-miR-211-3p, hsa-miR-211-5p,
hsa-miR-2110, hsa-miR-2114-3p, hsa-miR-2114-5p, hsa-miR-2116-3p, hsa-miR-2116-5p, hsa-miR-212-5p, hsa-miR-214-3p, hsa-miR-214-5p, hsa-miR-215-5p, hsa-miR-216a-3p, hsa-miR-216a-5p, hsa-miR-216b-3p, hsa-miR-218-1-3p, hsa-miR-218-2-3p, hsa-miR-218-5p, hsa-miR-219a-1-3p, hsa-miR-219b-3p, hsa-miR-219b-5p, hsa-miR-22-3p, hsa-miR-22-5p, hsa-miR-221-3p, hsa-miR-221-5p, hsa-miR-222-3p, hsa-miR-224-5p, hsa-miR-2276-3p,
hsa-miR-2278, hsa-miR-2355-5p, hsa-miR-2392, hsa-miR-23a-3p, hsa-miR-23b-3p, hsa-miR-23c, hsa-miR-24-3p, hsa-miR-2467-3p, hsa-miR-25-3p, hsa-miR-25-5p, hsa-miR-2681-3p, hsa-miR-2681-5p, hsa-miR-2682-5p, hsa-miR-26a-5p, hsa-miR-26b-5p, hsa-miR-27a-3p, hsa-miR-27a-5p, hsa-miR-27b-3p, hsa-miR-2861, hsa-miR-296-3p, hsa-miR-297, hsa-miR-29a-3p, hsa-miR-29b-2-5p, hsa-miR-29b-3p, hsa-miR-29c-3p,
hsa-miR-300, hsa-miR-301a-3p, hsa-miR-301b-3p, hsa-miR-302a-3p, hsa-miR-302a-5p, hsa-miR-302b-3p, hsa-miR-302c-3p, hsa-miR-302d-3p, hsa-miR-302e, hsa-miR-302f, hsa-miR-3064-3p, hsa-miR-3064-5p, hsa-miR-3065-3p, hsa-miR-3065-5p, hsa-miR-3074-3p, hsa-miR-3074-5p, hsa-miR-30a-3p, hsa-miR-30a-5p, hsa-miR-30b-3p, hsa-miR-30b-5p, hsa-miR-30c-1-3p, hsa-miR-30c-2-3p, hsa-miR-30c-5p, hsa-miR-30d-5p, hsa-miR-30e-3p,
hsa-miR-30e-5p, hsa-miR-31-3p, hsa-miR-31-5p, hsa-miR-3116, hsa-miR-3117-3p, hsa-miR-3119, hsa-miR-3120-3p, hsa-miR-3121-3p, hsa-miR-3122, hsa-miR-3123, hsa-miR-3125, hsa-miR-3126-3p, hsa-miR-3126-5p, hsa-miR-3127-5p, hsa-miR-3128, hsa-miR-3135b, hsa-miR-3136-3p, hsa-miR-3138, hsa-miR-3140-5p, hsa-miR-3141, hsa-miR-3142, hsa-miR-3144-3p, hsa-miR-3145-5p, hsa-miR-3146, hsa-miR-3150b-3p,
hsa-miR-3151-3p, hsa-miR-3152-3p, hsa-miR-3156-3p, hsa-miR-3156-5p, hsa-miR-3157-3p, hsa-miR-3157-5p, hsa-miR-3158-3p, hsa-miR-3159, hsa-miR-3160-3p, hsa-miR-3163, hsa-miR-3165, hsa-miR-3166, hsa-miR-3167, hsa-miR-3168, hsa-miR-3169, hsa-miR-3170, hsa-miR-3173-3p, hsa-miR-3174, hsa-miR-3176, hsa-miR-3178, hsa-miR-3180, hsa-miR-3180-3p, hsa-miR-3180-5p, hsa-miR-3182, hsa-miR-3184-5p,
hsa-miR-3187-3p, hsa-miR-3187-5p, hsa-miR-3188, hsa-miR-3189-5p, hsa-miR-3190-5p, hsa-miR-3192-5p, hsa-miR-3194-3p, hsa-miR-3196, hsa-miR-3198, hsa-miR-3199, hsa-miR-32-5p, hsa-miR-3200-3p, hsa-miR-3200-5p, hsa-miR-3202, hsa-miR-320a-3p, hsa-miR-320b, hsa-miR-320c, hsa-miR-320d, hsa-miR-323a-5p, hsa-miR-323b-5p, hsa-miR-324-3p, hsa-miR-324-5p, hsa-miR-325, hsa-miR-328-3p, hsa-miR-328-5p,
hsa-miR-329-5p, hsa-miR-330-3p, hsa-miR-330-5p, hsa-miR-331-3p, hsa-miR-335-3p, hsa-miR-335-5p, hsa-miR-338-3p, hsa-miR-338-5p, hsa-miR-339-3p, hsa-miR-339-5p, hsa-miR-33a-3p, hsa-miR-33a-5p, hsa-miR-340-3p, hsa-miR-340-5p, hsa-miR-342-3p, hsa-miR-346, hsa-miR-34a-3p, hsa-miR-34a-5p, hsa-miR-34b-3p, hsa-miR-34b-5p, hsa-miR-3529-5p, hsa-miR-3605-3p, hsa-miR-3605-5p, hsa-miR-3609, hsa-miR-361-3p,
hsa-miR-361-5p, hsa-miR-3612, hsa-miR-3613-3p, hsa-miR-3614-5p, hsa-miR-3615, hsa-miR-3616-3p, hsa-miR-3617-3p, hsa-miR-3617-5p, hsa-miR-3618, hsa-miR-3619-5p, hsa-miR-3622a-3p, hsa-miR-3622a-5p, hsa-miR-3622b-3p, hsa-miR-3622b-5p, hsa-miR-363-3p, hsa-miR-363-5p, hsa-miR-3649, hsa-miR-3650, hsa-miR-3651, hsa-miR-3652, hsa-miR-3654, hsa-miR-365a-5p, hsa-miR-365b-5p, hsa-miR-3660, hsa-miR-3662,
hsa-miR-3663-3p, hsa-miR-3663-5p, hsa-miR-3664-3p, hsa-miR-3665, hsa-miR-3666, hsa-miR-3667-3p, hsa-miR-3667-5p, hsa-miR-367-3p, hsa-miR-367-5p, hsa-miR-3672, hsa-miR-3674, hsa-miR-3675-3p, hsa-miR-3675-5p, hsa-miR-3677-5p, hsa-miR-3678-3p, hsa-miR-3678-5p, hsa-miR-3680-3p, hsa-miR-3681-3p, hsa-miR-3686, hsa-miR-3689a-3p, hsa-miR-3689b-3p, hsa-miR-3689c, hsa-miR-3689d, hsa-miR-369-3p, hsa-miR-3691-3p,
hsa-miR-3691-5p, hsa-miR-3692-3p, hsa-miR-3714, hsa-miR-371a-5p, hsa-miR-371b-5p, hsa-miR-372-3p, hsa-miR-372-5p, hsa-miR-373-3p, hsa-miR-373-5p, hsa-miR-374a-3p, hsa-miR-374a-5p, hsa-miR-374b-5p, hsa-miR-374c-5p, hsa-miR-376a-3p, hsa-miR-376b-3p, hsa-miR-377-5p, hsa-miR-378a-3p, hsa-miR-378a-5p, hsa-miR-378c, hsa-miR-379-5p, hsa-miR-381-3p, hsa-miR-382-3p, hsa-miR-382-5p, hsa-miR-383-3p, hsa-miR-383-5p,
hsa-miR-384, hsa-miR-3907, hsa-miR-3910, hsa-miR-3911, hsa-miR-3912-3p, hsa-miR-3913-5p, hsa-miR-3915, hsa-miR-3916, hsa-miR-3919, hsa-miR-3920, hsa-miR-3921, hsa-miR-3922-5p, hsa-miR-3924, hsa-miR-3925-3p, hsa-miR-3926, hsa-miR-3927-3p, hsa-miR-3928-3p, hsa-miR-3929, hsa-miR-3934-3p, hsa-miR-3934-5p, hsa-miR-3936, hsa-miR-3937, hsa-miR-3940-3p, hsa-miR-3942-5p, hsa-miR-3943,
hsa-miR-3944-5p, hsa-miR-3945, hsa-miR-3960, hsa-miR-3973, hsa-miR-409-3p, hsa-miR-409-5p, hsa-miR-410-5p, hsa-miR-411-5p, hsa-miR-412-3p, hsa-miR-421, hsa-miR-422a, hsa-miR-423-3p, hsa-miR-423-5p, hsa-miR-424-5p, hsa-miR-425-3p, hsa-miR-425-5p, hsa-miR-4251, hsa-miR-4252, hsa-miR-4253, hsa-miR-4257, hsa-miR-4260, hsa-miR-4262, hsa-miR-4263, hsa-miR-4264, hsa-miR-4266,
hsa-miR-4268, hsa-miR-4269, hsa-miR-4270, hsa-miR-4271, hsa-miR-4272, hsa-miR-4274, hsa-miR-4279, hsa-miR-4282, hsa-miR-4284, hsa-miR-4285, hsa-miR-4286, hsa-miR-4289, hsa-miR-4290, hsa-miR-4291, hsa-miR-4293, hsa-miR-4295, hsa-miR-4297, hsa-miR-4300, hsa-miR-4301, hsa-miR-4305, hsa-miR-4306, hsa-miR-4307, hsa-miR-4309, hsa-miR-4311, hsa-miR-4312,
hsa-miR-4316, hsa-miR-4317, hsa-miR-4318, hsa-miR-432-3p, hsa-miR-432-5p, hsa-miR-4321, hsa-miR-4323, hsa-miR-4324, hsa-miR-4325, hsa-miR-4328, hsa-miR-4329, hsa-miR-433-3p, hsa-miR-4330, hsa-miR-4418, hsa-miR-4420, hsa-miR-4421, hsa-miR-4423-5p, hsa-miR-4424, hsa-miR-4427, hsa-miR-4428, hsa-miR-4429, hsa-miR-4430, hsa-miR-4433a-3p, hsa-miR-4433a-5p, hsa-miR-4433b-3p,
hsa-miR-4433b-5p, hsa-miR-4435, hsa-miR-4436b-3p, hsa-miR-4436b-5p, hsa-miR-4438, hsa-miR-4441, hsa-miR-4443, hsa-miR-4444, hsa-miR-4445-3p, hsa-miR-4446-3p, hsa-miR-4448, hsa-miR-4451, hsa-miR-4454, hsa-miR-4455, hsa-miR-4456, hsa-miR-4457, hsa-miR-4458, hsa-miR-4463, hsa-miR-4464, hsa-miR-4465, hsa-miR-4466, hsa-miR-4468, hsa-miR-4473, hsa-miR-4474-3p, hsa-miR-4474-5p,
hsa-miR-4476, hsa-miR-4477a, hsa-miR-4477b, hsa-miR-4478, hsa-miR-4479, hsa-miR-4481, hsa-miR-4482-3p, hsa-miR-4484, hsa-miR-4485-5p, hsa-miR-4486, hsa-miR-4487, hsa-miR-4488, hsa-miR-4490, hsa-miR-4493, hsa-miR-4494, hsa-miR-4496, hsa-miR-4499, hsa-miR-449c-5p, hsa-miR-4500, hsa-miR-4501, hsa-miR-4504, hsa-miR-4505, hsa-miR-4506, hsa-miR-450a-1-3p, hsa-miR-450a-2-3p,
hsa-miR-450b-5p, hsa-miR-4510, hsa-miR-4514, hsa-miR-4518, hsa-miR-4519, hsa-miR-451b, hsa-miR-452-3p, hsa-miR-452-5p, hsa-miR-4520-2-3p, hsa-miR-4520-3p, hsa-miR-4522, hsa-miR-4524a-3p, hsa-miR-4524b-3p, hsa-miR-4526, hsa-miR-4528, hsa-miR-4529-5p, hsa-miR-4530, hsa-miR-4531, hsa-miR-4533, hsa-miR-4534, hsa-miR-4536-5p, hsa-miR-4537, hsa-miR-454-3p, hsa-miR-455-3p, hsa-miR-455-5p,
hsa-miR-4632-5p, hsa-miR-4635, hsa-miR-4638-5p, hsa-miR-4642, hsa-miR-4644, hsa-miR-4645-3p, hsa-miR-4645-5p, hsa-miR-4646-3p, hsa-miR-4648, hsa-miR-4649-3p, hsa-miR-4649-5p, hsa-miR-4650-3p, hsa-miR-4650-5p, hsa-miR-4652-3p, hsa-miR-4653-3p, hsa-miR-4653-5p, hsa-miR-4654, hsa-miR-4659a-3p, hsa-miR-4659a-5p, hsa-miR-4659b-3p, hsa-miR-4659b-5p, hsa-miR-4660, hsa-miR-4661-3p, hsa-miR-4666a-3p, hsa-miR-4666a-5p,
hsa-miR-4668-3p, hsa-miR-4668-5p, hsa-miR-4670-3p, hsa-miR-4673, hsa-miR-4676-3p, hsa-miR-4677-3p, hsa-miR-4677-5p, hsa-miR-4679, hsa-miR-4680-5p, hsa-miR-4682, hsa-miR-4683, hsa-miR-4684-5p, hsa-miR-4685-5p, hsa-miR-4687-3p, hsa-miR-4688, hsa-miR-4689, hsa-miR-4691-3p, hsa-miR-4692, hsa-miR-4693-5p, hsa-miR-4694-5p, hsa-miR-4695-3p, hsa-miR-4695-5p, hsa-miR-4696, hsa-miR-4697-5p, hsa-miR-4698,
hsa-miR-4699-3p, hsa-miR-4701-3p, hsa-miR-4701-5p, hsa-miR-4703-5p, hsa-miR-4704-3p, hsa-miR-4705, hsa-miR-4706, hsa-miR-4707-3p, hsa-miR-4708-3p, hsa-miR-4708-5p, hsa-miR-4710, hsa-miR-4711-3p, hsa-miR-4711-5p, hsa-miR-4712-3p, hsa-miR-4714-3p, hsa-miR-4714-5p, hsa-miR-4715-3p, hsa-miR-4716-3p, hsa-miR-4716-5p, hsa-miR-4717-5p, hsa-miR-4719, hsa-miR-4720-5p, hsa-miR-4722-3p, hsa-miR-4722-5p, hsa-miR-4724-5p,
hsa-miR-4725-3p, hsa-miR-4726-3p, hsa-miR-4727-5p, hsa-miR-4728-5p, hsa-miR-4729, hsa-miR-4730, hsa-miR-4731-3p, hsa-miR-4731-5p, hsa-miR-4735-3p, hsa-miR-4735-5p, hsa-miR-4736, hsa-miR-4738-3p, hsa-miR-4740-5p, hsa-miR-4742-3p, hsa-miR-4742-5p, hsa-miR-4743-3p, hsa-miR-4743-5p, hsa-miR-4745-5p, hsa-miR-4746-3p, hsa-miR-4747-5p, hsa-miR-4748, hsa-miR-4749-3p, hsa-miR-4749-5p, hsa-miR-4751, hsa-miR-4755-3p,
hsa-miR-4755-5p, hsa-miR-4756-3p, hsa-miR-4757-5p, hsa-miR-4758-5p, hsa-miR-4759, hsa-miR-4760-5p, hsa-miR-4761-5p, hsa-miR-4762-5p, hsa-miR-4763-3p, hsa-miR-4763-5p, hsa-miR-4764-3p, hsa-miR-4766-3p, hsa-miR-4766-5p, hsa-miR-4768-3p, hsa-miR-4768-5p, hsa-miR-4769-3p, hsa-miR-4769-5p, hsa-miR-4770, hsa-miR-4771, hsa-miR-4774-5p, hsa-miR-4775, hsa-miR-4777-5p, hsa-miR-4779, hsa-miR-4780, hsa-miR-4781-5p,
hsa-miR-4782-3p, hsa-miR-4784, hsa-miR-4786-3p, hsa-miR-4786-5p, hsa-miR-4787-3p, hsa-miR-4789-5p, hsa-miR-4790-3p, hsa-miR-4793-3p, hsa-miR-4794, hsa-miR-4795-3p, hsa-miR-4797-3p, hsa-miR-4797-5p, hsa-miR-4798-3p, hsa-miR-4799-3p, hsa-miR-4799-5p, hsa-miR-4801, hsa-miR-4802-5p, hsa-miR-483-3p, hsa-miR-484, hsa-miR-485-3p, hsa-miR-485-5p, hsa-miR-486-3p, hsa-miR-487a-3p, hsa-miR-488-3p, hsa-miR-489-3p,
hsa-miR-490-3p, hsa-miR-491-5p, hsa-miR-493-3p, hsa-miR-493-5p, hsa-miR-494-3p, hsa-miR-494-5p, hsa-miR-495-3p, hsa-miR-495-5p, hsa-miR-496, hsa-miR-497-3p, hsa-miR-497-5p, hsa-miR-498-5p, hsa-miR-499a-5p, hsa-miR-499b-5p, hsa-miR-5002-3p, hsa-miR-5002-5p, hsa-miR-5003-3p, hsa-miR-5004-3p, hsa-miR-5004-5p, hsa-miR-5006-3p, hsa-miR-5007-5p, hsa-miR-5008-3p, hsa-miR-5008-5p, hsa-miR-5009-3p, hsa-miR-500a-3p,
hsa-miR-500a-5p, hsa-miR-500b-3p, hsa-miR-501-3p, hsa-miR-501-5p, hsa-miR-5010-3p, hsa-miR-5011-5p, hsa-miR-502-3p, hsa-miR-502-5p, hsa-miR-503-5p, hsa-miR-504-3p, hsa-miR-504-5p, hsa-miR-5047, hsa-miR-505-3p, hsa-miR-505-5p, hsa-miR-506-3p, hsa-miR-506-5p, hsa-miR-507, hsa-miR-508-3p, hsa-miR-508-5p, hsa-miR-5087, hsa-miR-5088-3p, hsa-miR-5089-3p, hsa-miR-5089-5p, hsa-miR-509-3-5p, hsa-miR-509-5p,
hsa-miR-5093, hsa-miR-510-3p, hsa-miR-510-5p, hsa-miR-511-5p, hsa-miR-512-3p, hsa-miR-512-5p, hsa-miR-513a-3p, hsa-miR-513a-5p, hsa-miR-513b-3p, hsa-miR-513b-5p, hsa-miR-513c-3p, hsa-miR-513c-5p, hsa-miR-514b-5p, hsa-miR-515-5p, hsa-miR-517-5p, hsa-miR-5186, hsa-miR-5189-5p, hsa-miR-518a-5p, hsa-miR-518d-5p, hsa-miR-518e-5p, hsa-miR-518f-5p, hsa-miR-5190, hsa-miR-5192, hsa-miR-5194, hsa-miR-5196-5p,
hsa-miR-5197-5p, hsa-miR-519a-3p, hsa-miR-519a-5p, hsa-miR-519b-3p, hsa-miR-519b-5p, hsa-miR-519c-3p, hsa-miR-519c-5p, hsa-miR-519d-3p, hsa-miR-519d-5p, hsa-miR-519e-5p, hsa-miR-520a-3p, hsa-miR-520a-5p, hsa-miR-520b-3p, hsa-miR-520c-3p, hsa-miR-520c-5p, hsa-miR-520d-3p, hsa-miR-520d-5p, hsa-miR-520e-3p, hsa-miR-520f-3p, hsa-miR-520g-3p, hsa-miR-520g-5p, hsa-miR-520h, hsa-miR-522-5p, hsa-miR-523-5p, hsa-miR-524-5p,
hsa-miR-525-5p, hsa-miR-526a-5p, hsa-miR-526b-3p, hsa-miR-526b-5p, hsa-miR-527, hsa-miR-539-5p, hsa-miR-541-3p, hsa-miR-542-3p, hsa-miR-543, hsa-miR-544a, hsa-miR-544b, hsa-miR-545-3p, hsa-miR-545-5p, hsa-miR-548a-3p, hsa-miR-548a-5p, hsa-miR-548ab, hsa-miR-548ac, hsa-miR-548ad-5p, hsa-miR-548ae-3p, hsa-miR-548ae-5p, hsa-miR-548ag, hsa-miR-548ah-3p, hsa-miR-548ah-5p, hsa-miR-548ai, hsa-miR-548aj-3p,
hsa-miR-548ak, hsa-miR-548al, hsa-miR-548am-3p, hsa-miR-548am-5p, hsa-miR-548an, hsa-miR-548ap-5p, hsa-miR-548aq-3p, hsa-miR-548aq-5p, hsa-miR-548ar-3p, hsa-miR-548ar-5p, hsa-miR-548as-5p, hsa-miR-548at-5p, hsa-miR-548au-5p, hsa-miR-548av-3p, hsa-miR-548av-5p, hsa-miR-548aw, hsa-miR-548ay-5p, hsa-miR-548az-3p, hsa-miR-548b-5p, hsa-miR-548ba, hsa-miR-548bb-3p, hsa-miR-548bb-5p, hsa-miR-548c-3p, hsa-miR-548c-5p, hsa-miR-548d-3p,
hsa-miR-548d-5p, hsa-miR-548e-3p, hsa-miR-548e-5p, hsa-miR-548f-3p, hsa-miR-548g-3p, hsa-miR-548h-3p, hsa-miR-548h-5p, hsa-miR-548i, hsa-miR-548j-3p, hsa-miR-548j-5p, hsa-miR-548k, hsa-miR-548l, hsa-miR-548m, hsa-miR-548n, hsa-miR-548o-5p, hsa-miR-548p, hsa-miR-548s, hsa-miR-548w, hsa-miR-548x-3p, hsa-miR-548y, hsa-miR-548z, hsa-miR-549a-3p, hsa-miR-550b-2-5p, hsa-miR-552-3p, hsa-miR-556-3p,
hsa-miR-556-5p, hsa-miR-557, hsa-miR-5571-3p, hsa-miR-5571-5p, hsa-miR-5572, hsa-miR-558, hsa-miR-5580-3p, hsa-miR-5581-3p, hsa-miR-5581-5p, hsa-miR-5582-3p, hsa-miR-5582-5p, hsa-miR-5586-3p, hsa-miR-5588-3p, hsa-miR-5588-5p, hsa-miR-5589-3p, hsa-miR-5589-5p, hsa-miR-559, hsa-miR-5591-5p, hsa-miR-561-3p, hsa-miR-562, hsa-miR-567, hsa-miR-5681a, hsa-miR-5688, hsa-miR-5690, hsa-miR-5691,
hsa-miR-5692a, hsa-miR-5693, hsa-miR-5694, hsa-miR-5695, hsa-miR-5696, hsa-miR-5697, hsa-miR-5698, hsa-miR-5699-3p, hsa-miR-570-3p, hsa-miR-570-5p, hsa-miR-5702, hsa-miR-5704, hsa-miR-5705, hsa-miR-571, hsa-miR-576-5p, hsa-miR-577, hsa-miR-578, hsa-miR-5787, hsa-miR-580-3p, hsa-miR-582-5p, hsa-miR-583, hsa-miR-584-5p, hsa-miR-585-3p, hsa-miR-586, hsa-miR-588,
hsa-miR-589-3p, hsa-miR-589-5p, hsa-miR-590-3p, hsa-miR-592, hsa-miR-593-3p, hsa-miR-593-5p, hsa-miR-596, hsa-miR-605-3p, hsa-miR-606, hsa-miR-607, hsa-miR-6071, hsa-miR-6072, hsa-miR-6074, hsa-miR-6075, hsa-miR-6077, hsa-miR-6081, hsa-miR-6086, hsa-miR-6088, hsa-miR-6089, hsa-miR-609, hsa-miR-6090, hsa-miR-612, hsa-miR-6126, hsa-miR-6127, hsa-miR-6129,
hsa-miR-6130, hsa-miR-6131, hsa-miR-6133, hsa-miR-6134, hsa-miR-615-3p, hsa-miR-616-5p, hsa-miR-617, hsa-miR-619-5p, hsa-miR-620, hsa-miR-622, hsa-miR-623, hsa-miR-624-5p, hsa-miR-625-3p, hsa-miR-625-5p, hsa-miR-627-5p, hsa-miR-629-3p, hsa-miR-634, hsa-miR-636, hsa-miR-637, hsa-miR-640, hsa-miR-641, hsa-miR-642a-3p, hsa-miR-642b-3p, hsa-miR-643, hsa-miR-644a,
hsa-miR-648, hsa-miR-649, hsa-miR-6499-3p, hsa-miR-6499-5p, hsa-miR-650, hsa-miR-6500-3p, hsa-miR-6501-3p, hsa-miR-6501-5p, hsa-miR-6502-3p, hsa-miR-6502-5p, hsa-miR-6504-3p, hsa-miR-6504-5p, hsa-miR-6506-5p, hsa-miR-6508-5p, hsa-miR-6509-3p, hsa-miR-651-3p, hsa-miR-651-5p, hsa-miR-6511a-3p, hsa-miR-6511a-5p, hsa-miR-6511b-3p, hsa-miR-6511b-5p, hsa-miR-6512-3p, hsa-miR-6513-5p, hsa-miR-6514-3p, hsa-miR-6515-3p,
hsa-miR-6516-5p, hsa-miR-652-3p, hsa-miR-652-5p, hsa-miR-653-3p, hsa-miR-653-5p, hsa-miR-654-5p, hsa-miR-655-3p, hsa-miR-657, hsa-miR-658, hsa-miR-659-3p, hsa-miR-659-5p, hsa-miR-660-3p, hsa-miR-661, hsa-miR-663a, hsa-miR-663b, hsa-miR-664a-5p, hsa-miR-665, hsa-miR-670-3p, hsa-miR-671-5p, hsa-miR-6715a-3p, hsa-miR-6715b-5p, hsa-miR-6716-5p, hsa-miR-6717-5p, hsa-miR-6719-3p, hsa-miR-6720-3p,
hsa-miR-6720-5p, hsa-miR-6721-5p, hsa-miR-6722-5p, hsa-miR-6726-5p, hsa-miR-6727-3p, hsa-miR-6728-3p, hsa-miR-6729-3p, hsa-miR-6729-5p, hsa-miR-6730-3p, hsa-miR-6730-5p, hsa-miR-6731-5p, hsa-miR-6732-3p, hsa-miR-6734-3p, hsa-miR-6734-5p, hsa-miR-6735-3p, hsa-miR-6735-5p, hsa-miR-6736-3p, hsa-miR-6736-5p, hsa-miR-6737-3p, hsa-miR-6738-3p, hsa-miR-6738-5p, hsa-miR-6740-3p, hsa-miR-6741-3p, hsa-miR-6742-3p, hsa-miR-6743-3p,
hsa-miR-6743-5p, hsa-miR-6744-3p, hsa-miR-6744-5p, hsa-miR-6745, hsa-miR-6746-5p, hsa-miR-6747-3p, hsa-miR-6748-3p, hsa-miR-675-5p, hsa-miR-6752-3p, hsa-miR-6754-3p, hsa-miR-6754-5p, hsa-miR-6755-3p, hsa-miR-6758-5p, hsa-miR-6759-3p, hsa-miR-676-3p, hsa-miR-6760-3p, hsa-miR-6760-5p, hsa-miR-6761-5p, hsa-miR-6763-3p, hsa-miR-6764-3p, hsa-miR-6764-5p, hsa-miR-6765-3p, hsa-miR-6767-3p, hsa-miR-6768-3p, hsa-miR-6769a-3p,
hsa-miR-6769a-5p, hsa-miR-6769b-5p, hsa-miR-6771-3p, hsa-miR-6771-5p, hsa-miR-6772-3p, hsa-miR-6772-5p, hsa-miR-6776-3p, hsa-miR-6776-5p, hsa-miR-6777-5p, hsa-miR-6778-3p, hsa-miR-6778-5p, hsa-miR-6779-5p, hsa-miR-6780a-3p, hsa-miR-6780a-5p, hsa-miR-6780b-3p, hsa-miR-6780b-5p, hsa-miR-6782-5p, hsa-miR-6783-3p, hsa-miR-6784-3p, hsa-miR-6784-5p, hsa-miR-6785-5p, hsa-miR-6787-3p, hsa-miR-6787-5p, hsa-miR-6788-5p, hsa-miR-6789-3p,
hsa-miR-6790-3p, hsa-miR-6791-3p, hsa-miR-6793-3p, hsa-miR-6794-5p, hsa-miR-6796-3p, hsa-miR-6799-5p, hsa-miR-6800-3p, hsa-miR-6801-3p, hsa-miR-6802-3p, hsa-miR-6804-3p, hsa-miR-6804-5p, hsa-miR-6805-3p, hsa-miR-6806-5p, hsa-miR-6807-5p, hsa-miR-6808-3p, hsa-miR-6808-5p, hsa-miR-6809-5p, hsa-miR-6810-3p, hsa-miR-6811-3p, hsa-miR-6811-5p, hsa-miR-6813-3p, hsa-miR-6816-5p, hsa-miR-6817-3p, hsa-miR-6817-5p, hsa-miR-6818-3p,
hsa-miR-6818-5p, hsa-miR-6819-3p, hsa-miR-6821-3p, hsa-miR-6821-5p, hsa-miR-6822-3p, hsa-miR-6823-3p, hsa-miR-6823-5p, hsa-miR-6824-3p, hsa-miR-6825-5p, hsa-miR-6827-3p, hsa-miR-6827-5p, hsa-miR-6828-3p, hsa-miR-6828-5p, hsa-miR-6829-3p, hsa-miR-6829-5p, hsa-miR-6830-3p, hsa-miR-6830-5p, hsa-miR-6831-5p, hsa-miR-6833-3p, hsa-miR-6834-5p, hsa-miR-6836-3p, hsa-miR-6837-3p, hsa-miR-6837-5p, hsa-miR-6838-5p, hsa-miR-6840-3p,
hsa-miR-6841-5p, hsa-miR-6843-3p, hsa-miR-6844, hsa-miR-6845-3p, hsa-miR-6846-5p, hsa-miR-6847-3p, hsa-miR-6847-5p, hsa-miR-6848-3p, hsa-miR-6848-5p, hsa-miR-6849-3p, hsa-miR-6851-3p, hsa-miR-6851-5p, hsa-miR-6852-5p, hsa-miR-6853-3p, hsa-miR-6855-5p, hsa-miR-6856-3p, hsa-miR-6856-5p, hsa-miR-6857-3p, hsa-miR-6858-3p, hsa-miR-6858-5p, hsa-miR-6859-5p, hsa-miR-6860, hsa-miR-6862-3p, hsa-miR-6862-5p, hsa-miR-6864-3p,
hsa-miR-6865-3p, hsa-miR-6866-3p, hsa-miR-6866-5p, hsa-miR-6868-3p, hsa-miR-6868-5p, hsa-miR-6869-5p, hsa-miR-6870-3p, hsa-miR-6871-5p, hsa-miR-6872-3p, hsa-miR-6873-3p, hsa-miR-6875-3p, hsa-miR-6875-5p, hsa-miR-6876-5p, hsa-miR-6877-3p, hsa-miR-6878-3p, hsa-miR-6878-5p, hsa-miR-6879-5p, hsa-miR-6880-5p, hsa-miR-6881-3p, hsa-miR-6882-3p, hsa-miR-6882-5p, hsa-miR-6883-5p, hsa-miR-6884-5p, hsa-miR-6885-3p, hsa-miR-6885-5p,
hsa-miR-6886-3p, hsa-miR-6888-3p, hsa-miR-6888-5p, hsa-miR-6889-3p, hsa-miR-6889-5p, hsa-miR-6890-3p, hsa-miR-6891-3p, hsa-miR-6891-5p, hsa-miR-6892-3p, hsa-miR-6892-5p, hsa-miR-6893-5p, hsa-miR-6894-3p, hsa-miR-6894-5p, hsa-miR-6895-3p, hsa-miR-7-5p, hsa-miR-7106-5p, hsa-miR-7107-5p, hsa-miR-7108-5p, hsa-miR-711, hsa-miR-7110-3p, hsa-miR-7111-3p, hsa-miR-7112-3p, hsa-miR-7113-5p, hsa-miR-7114-3p, hsa-miR-7150,
hsa-miR-7151-3p, hsa-miR-7152-5p, hsa-miR-7153-5p, hsa-miR-7154-3p, hsa-miR-7155-3p, hsa-miR-7155-5p, hsa-miR-7156-3p, hsa-miR-7157-3p, hsa-miR-7158-3p, hsa-miR-7159-3p, hsa-miR-7159-5p, hsa-miR-7160-5p, hsa-miR-7161-3p, hsa-miR-744-3p, hsa-miR-744-5p, hsa-miR-758-5p, hsa-miR-759, hsa-miR-760, hsa-miR-761, hsa-miR-764, hsa-miR-765, hsa-miR-766-3p, hsa-miR-766-5p, hsa-miR-767-3p, hsa-miR-767-5p,
hsa-miR-769-3p, hsa-miR-769-5p, hsa-miR-7703, hsa-miR-7843-3p, hsa-miR-7843-5p, hsa-miR-7844-5p, hsa-miR-7847-3p, hsa-miR-7851-3p, hsa-miR-7854-3p, hsa-miR-7855-5p, hsa-miR-7856-5p, hsa-miR-7973, hsa-miR-7974, hsa-miR-7975, hsa-miR-7977, hsa-miR-802, hsa-miR-8052, hsa-miR-8054, hsa-miR-8055, hsa-miR-8057, hsa-miR-8060, hsa-miR-8061, hsa-miR-8063, hsa-miR-8064, hsa-miR-8067,
hsa-miR-8068, hsa-miR-8069, hsa-miR-8070, hsa-miR-8071, hsa-miR-8072, hsa-miR-8073, hsa-miR-8076, hsa-miR-8077, hsa-miR-8081, hsa-miR-8082, hsa-miR-8083, hsa-miR-8085, hsa-miR-8485, hsa-miR-873-3p, hsa-miR-874-3p, hsa-miR-874-5p, hsa-miR-875-5p, hsa-miR-876-3p, hsa-miR-876-5p, hsa-miR-877-3p, hsa-miR-877-5p, hsa-miR-887-5p, hsa-miR-888-3p, hsa-miR-888-5p, hsa-miR-889-5p,
hsa-miR-891a-3p, hsa-miR-892a, hsa-miR-892b, hsa-miR-892c-3p, hsa-miR-892c-5p, hsa-miR-920, hsa-miR-92a-1-5p, hsa-miR-92a-2-5p, hsa-miR-92a-3p, hsa-miR-92b-3p, hsa-miR-92b-5p, hsa-miR-93-3p, hsa-miR-93-5p, hsa-miR-935, hsa-miR-937-5p, hsa-miR-938, hsa-miR-939-3p, hsa-miR-940, hsa-miR-941, hsa-miR-942-3p, hsa-miR-944, hsa-miR-95-5p, hsa-miR-9500, hsa-miR-96-5p, hsa-miR-98-3p,
hsa-miR-98-5p, hsa-miR-99a-5p, hsa-miR-99b-3p, hsa-miR-99b-5p
